GO term: learning
Species: Rattus norvegicus
Database: Gene Ontology annotations
Description: Any process in an organism in which a relatively long-lasting adaptive behavioral change occurs as the result of experience.
Identifier: GO:0007612
Parent terms: is a learning or memory
Child terms with annotated genes: associative learning (145); operant conditioning (8); nonassociative learning (13); motor learning (10); observational learning (10)
Aspect: biological process
Evidence codes: IBA biological aspect of ancestor; IDA direct assay; IEA electronic annotation; IEP expression pattern; IMP mutant phenotype; ISO sequence orthology; ISS sequence or structural similarity

Genes annotated directly (28):
- Synj1 (synaptojanin 1): acts upstream of or within, ISO | involved in, ISO
- Hrh3 (histamine receptor H3): involved in, IMP PMID:17327487
- Ptn (pleiotrophin): acts upstream of or within, ISO | involved in, IEP PMID:24069387; ISS; IEA; ISO
- Slc6a1 (solute carrier family 6 member 1): involved in, IMP PMID:12110474
- Nrxn1 (neurexin 1): acts upstream of, ISS; ISO | involved in, IBA; ISO
- App (amyloid beta precursor protein): involved in, IEA; ISO
- Ythdf1 (YTH N6-methyladenosine RNA binding protein F1): involved in, IEA; ISO
- Nrxn3 (neurexin 3): involved in, IBA; ISO
- Ppp1r9b (protein phosphatase 1, regulatory subunit 9B): involved in, IEP PMID:24069387
- Htr6 (5-hydroxytryptamine receptor 6): involved in, IDA PMID:17192775
- Nfix (nuclear factor I X): acts upstream of or within, ISO | involved in, ISO
- Grin2b (glutamate ionotropic receptor NMDA type subunit 2B): acts upstream of or within, ISO | involved in, IEA
- Nrxn2 (neurexin 2): involved in, IBA
- Arc (activity-regulated cytoskeleton-associated protein): involved in, IEP PMID:20111591
- Drd1 (dopamine receptor D1): acts upstream of or within, ISO | involved in, ISS; ISO
- Comt (catechol-O-methyltransferase): acts upstream of or within, ISO | involved in, IMP PMID:15190105
- Ptgs1 (prostaglandin-endoperoxide synthase 1): involved in, IMP PMID:21701788; IEA
- Cntnap2 (contactin associated protein 2): involved in, IBA; IEA; ISO
- Ptgs2 (prostaglandin-endoperoxide synthase 2): involved in, IMP PMID:21701788; IEA
- Atxn1l (ataxin 1 like): involved in, IEA; ISO
- Bche (butyrylcholinesterase): involved in, IDA PMID:16275899
- Chrnb2 (cholinergic receptor nicotinic beta 2 subunit): acts upstream of or within, ISO | involved in, ISO
- Ntsr1 (neurotensin receptor 1): involved in, IMP PMID:21946307
- Bdnf (brain-derived neurotrophic factor): involved in, IMP PMID:22056599
- Grm5 (glutamate metabotropic receptor 5): acts upstream of or within, ISO | involved in, IEA
- Jun (Jun proto-oncogene, AP-1 transcription factor subunit): involved in, IMP PMID:7948848
- Plcb1 (phospholipase C beta 1): involved in, IEP PMID:15159145
- Fosl1 (FOS like 1, AP-1 transcription factor subunit): involved in, IEP PMID:16377429

Genes annotated directly: acts upstream of or within, ISO (31):
- Aaas (aladin WD repeat nucleoporin)
- Abl2 (ABL proto-oncogene 2, non-receptor tyrosine kinase)
- Amph (amphiphysin)
- Arf4 (ARF GTPase 4)
- Atp1a3 (ATPase Na+/K+ transporting subunit alpha 3)
- Chst10 (carbohydrate sulfotransferase 10)
- Cntn2 (contactin 2)
- Ctnnd2 (catenin delta 2)
- Elavl4 (ELAV like RNA binding protein 4)
- Ephb2 (Eph receptor B2)
- Gabrb3 (gamma-aminobutyric acid type A receptor subunit beta 3)
- Gmfb (glia maturation factor, beta)
- Grin1 (glutamate ionotropic receptor NMDA type subunit 1)
- Grin2a (glutamate ionotropic receptor NMDA type subunit 2A)
- Grm4 (glutamate metabotropic receptor 4)
- Htt (huntingtin)
- Jph3 (junctophilin 3)
- Jph4 (junctophilin 4)
- Kcnq2 (potassium voltage-gated channel subfamily Q member 2)
- Mecp2 (methyl CpG binding protein 2)
- Pak5 (p21 (RAC1) activated kinase 5)
- Pak6 (p21 (RAC1) activated kinase 6)
- Prkar2b (protein kinase cAMP-dependent type II regulatory subunit beta)
- Prkn (parkin RBR E3 ubiquitin protein ligase)
- Slc12a5 (solute carrier family 12 member 5)
- Slc24a2 (solute carrier family 24 member 2)
- Sorcs3 (sortilin-related VPS10 domain containing receptor 3)
- Th (tyrosine hydroxylase)
- Uba6 (ubiquitin-like modifier activating enzyme 6)
- Vdac1 (voltage-dependent anion channel 1)
- Vdac3 (voltage-dependent anion channel 3)

Genes annotated directly: involved in, ISO (6):
- Atp8a1 (ATPase phospholipid transporting 8A1)
- Tlr2 (toll-like receptor 2)
- Cic (capicua transcriptional repressor)
- Reln (reelin)
- Stra6 (signaling receptor and transporter of retinol STRA6)
- Nlgn3 (neuroligin 3)

Genes annotated directly: involved in, ISS; ISO (8):
Atad1 Atxn1 Eif2ak4 Ntrk2 Shank2 Shank3 Slc8a2 Syt11

Genes annotated directly: involved in, ISS; IEA; ISO (5):
- Npas4 (neuronal PAS domain protein 4)
- Rgs14 (regulator of G-protein signaling 14)
- Slc8a3 (solute carrier family 8 member A3)
- Ghsr (growth hormone secretagogue receptor)
- Fgf13 (fibroblast growth factor 13)

Shown not to apply (1):
- Prkn : acts upstream of or within, ISO

Further genes annotated to more specific terms (143):
- Abca7 (ATP binding cassette subfamily A member 7)
- Abcc8 (ATP binding cassette subfamily C member 8)
- Abl1 (ABL proto-oncogene 1, non-receptor tyrosine kinase)
- Actr2 (actin related protein 2)
- Adam2 (ADAM metallopeptidase domain 2)
- Adcy3 (adenylate cyclase 3)
- Adgrb3 (adhesion G protein-coupled receptor B3)
- Adra1b (adrenoceptor alpha 1B)
- Adrb2 (adrenoceptor beta 2)
- Agt (angiotensinogen)
- Ahr (aryl hydrocarbon receptor)
- Aldh1a7 (aldehyde dehydrogenase family 1, subfamily A7)
- Ap1s2 (adaptor related protein complex 1 subunit sigma 2)
- Apbb1 (amyloid beta precursor protein binding family B member 1)
- Asic1 (acid sensing ion channel subunit 1)
- Atp1a2 (ATPase Na+/K+ transporting subunit alpha 2)
- B4galt2 (beta-1,4-galactosyltransferase 2)
- Braf (B-Raf proto-oncogene, serine/threonine kinase)
- Brsk1 (BR serine/threonine kinase 1)
- Btg2 (BTG anti-proliferation factor 2)
- C1ql1 (complement C1q like 1)
- Cacna1c (calcium voltage-gated channel subunit alpha1 C)
- Cacna1e (calcium voltage-gated channel subunit alpha1 E)
- Cartpt (CART prepropeptide)
- Ccdc134 (coiled-coil domain containing 134)
- Cck (cholecystokinin)
- Cdk5 (cyclin-dependent kinase 5)
- Chrd (chordin)
- Chrna7 (cholinergic receptor nicotinic alpha 7 subunit)
- Ckap5 (cytoskeleton associated protein 5)
- Cln3 (CLN3 lysosomal/endosomal transmembrane protein, battenin)
- Cln8 (CLN8, transmembrane ER and ERGIC protein)
- Clstn2 (calsyntenin 2)
- Clstn3 (calsyntenin 3)
- Cntnap3 (contactin associated protein family member 3)
- Creb1 (cAMP responsive element binding protein 1)
- Crh (corticotropin releasing hormone)
- Crhr1 (corticotropin releasing hormone receptor 1)
- Csmd1 (CUB and Sushi multiple domains 1)
- Ctns (cystinosin, lysosomal cystine transporter)
- Dbh (dopamine beta-hydroxylase)
- Dbi (diazepam binding inhibitor, acyl-CoA binding protein)
- Dcdc2a (doublecortin domain containing 2a)
- Ddhd2 (DDHD domain containing 2)
- Deaf1 (DEAF1 transcription factor)
- Dgki (diacylglycerol kinase, iota)
- Dkk1 (dickkopf WNT signaling pathway inhibitor 1)
- Drd2 (dopamine receptor D2)
- Drd3 (dopamine receptor D3)
- Drd4 (dopamine receptor D4)
- Drd5 (dopamine receptor D5)
- Eif4a3 (eukaryotic translation initiation factor 4A3)
- En1 (engrailed homeobox 1)
- Epm2a (EPM2A glucan phosphatase, laforin)
- Fos (Fos proto-oncogene, AP-1 transcription factor subunit)
- Fosl2 (FOS like 2, AP-1 transcription factor subunit)
- Foxb1 (forkhead box B1)
- Foxp2 (forkhead box P2)
- Gabra5 (gamma-aminobutyric acid type A receptor subunit alpha 5)
- Git1 (GIT ArfGAP 1)
- Glp1r (glucagon-like peptide 1 receptor)
- Gpr88 (G-protein coupled receptor 88)
- Gria1 (glutamate ionotropic receptor AMPA type subunit 1)
- Gria2 (glutamate ionotropic receptor AMPA type subunit 2)
- Grm7 (glutamate metabotropic receptor 7)
- Gsk3b (glycogen synthase kinase 3 beta)
- Gucy2d (guanylate cyclase 2D)
- Hif1a (hypoxia inducible factor 1 subunit alpha)
- Hmgcr (3-hydroxy-3-methylglutaryl-CoA reductase)
- Hrh1 (histamine receptor H 1)
- Hrh2 (histamine receptor H 2)
- Htr2a (5-hydroxytryptamine receptor 2A)
- Htr2c (5-hydroxytryptamine receptor 2C)
- Idua (alpha-L-iduronidase)
- Ift20 (intraflagellar transport 20)
- Itgb1 (integrin subunit beta 1)
- Kalrn (kalirin, RhoGEF kinase)
- Kiaa0319 (KIAA0319 homolog)
- Kit (KIT proto-oncogene receptor tyrosine kinase)
- Kmt2a (lysine methyltransferase 2A)
- Kras (KRAS proto-oncogene, GTPase)
- Lgmn (legumain)
- Lrrn4 (leucine rich repeat neuronal 4)
- Map1a (microtubule-associated protein 1A)
- Mapk8ip2 (mitogen-activated protein kinase 8 interacting protein 2)
- Meis2 (Meis homeobox 2)
- Mtor (mechanistic target of rapamycin kinase)
- Ndrg4 (NDRG family member 4)
- Neto1 (neuropilin and tolloid like 1)
- Neurod2 (neuronal differentiation 2)
- Nf1 (neurofibromin 1)
- Nog (noggin)
- Nps (neuropeptide S)
- Nptn (neuroplastin)
- Nr3c1 (nuclear receptor subfamily 3, group C, member 1)
- Nrgn (neurogranin)
- Nts (neurotensin)
- Oprk1 (opioid receptor, kappa 1)
- Oprl1 (opioid related nociceptin receptor 1)
- Pak1 (p21 (RAC1) activated kinase 1)
- Pde1b (phosphodiesterase 1B)
- Pde8b (phosphodiesterase 8B)
- Pgrmc1 (progesterone receptor membrane component 1)
- Pianp (PILR alpha associated neural protein)
- Pias1 (protein inhibitor of activated STAT, 1)
- Pln (phospholamban)
- Ppp1r1b (protein phosphatase 1, regulatory (inhibitor) subunit 1B)
- Ppt1 (palmitoyl-protein thioesterase 1)
- Ptprz1 (protein tyrosine phosphatase, receptor type Z1)
- Rag1 (recombination activating 1)
- Rapgef3 (Rap guanine nucleotide exchange factor 3)
- Ric8a (RIC8 guanine nucleotide exchange factor A)
- Rin1 (Ras and Rab interactor 1)
- Sct (secretin)
- Sgk1 (serum/glucocorticoid regulated kinase 1)
- Shank1 (SH3 and multiple ankyrin repeat domains 1)
- Sigmar1 (sigma non-opioid intracellular receptor 1)
- Slc1a1 (solute carrier family 1 member 1)
- Slc6a4 (solute carrier family 6 member 4)
- Slc7a11 (solute carrier family 7 member 11)
- Snap25 (synaptosome associated protein 25)
- Specc1 (sperm antigen with calponin homology and coiled-coil domains 1)
- Srcin1 (SRC kinase signaling inhibitor 1)
- Srf (serum response factor)
- Syngap1 (synaptic Ras GTPase activating protein 1)
- Synpo (synaptopodin)
- Tac1 (tachykinin, precursor 1)
- Taco1 (translational activator of cytochrome c oxidase I)
- Tacr1 (tachykinin receptor 1)
- Tacr2 (tachykinin receptor 2)
- Tacr3 (tachykinin receptor 3)
- Tafa2 (TAFA chemokine like family member 2)
- Tanc1 (tetratricopeptide repeat, ankyrin repeat and coiled-coil containing 1)
- Tbr1 (T-box brain transcription factor 1)
- Tnr (tenascin R)
- Tpbg (trophoblast glycoprotein)
- Tsc1 (TSC complex subunit 1)
- Ttc36 (tetratricopeptide repeat domain 36)
- Tuba1a (tubulin, alpha 1A)
- Twf1 (twinfilin actin-binding protein 1)
- Ube3a (ubiquitin protein ligase E3A)
- Ucn (urocortin)
- Zzef1 (zinc finger ZZ-type and EF-hand domain containing 1)
